Transcription factor: HOXD3 (homeobox D3)
Species: Homo sapiens
Database: ChEA3 tissue library, heart
Content: genes co-expressed with the factor in samples of this tissue

Co-expressed genes (300):
PAX8 HAO2 PTPRQ SLC34A1 CDH16 PIK3C2G KCNJ1 MST1L PCDH15 KCNJ15 CUBN HOXD9 CLDN8 FAT2 SLC12A1 HOXD4 PKHD1 SCIN SIM1 ELF5 PAX2 HOXA9 HOXD10 SLC5A8 CCDC198
TFCP2L1 SLC13A1 HYDIN PTPRO CDH7 LRRIQ1 HOXB9 KCNJ16 DACH2 FUT9 CASR TSBP1 RPL35AP31 RXFP2 AC009336.19 FOXD2 EYA1 BMP3 HOXB6 CHRNA7 SLC17A1 HOXA3 CLEC18C HOXB3 CDH9
CLDN16 DNAH14 ARMC3 RP13-644M16.5 RP11-577N1.2 DPP6 SAMD5 NAALADL2 RPL21P109 AXDND1 TMEM72 CFAP91 GPC5 RAB11FIP2 CLEC18B FMN1 DCHS2 ZNF736 MAGI2 NKAIN3 HOXA5 FBXL21P VAV3 TRPV6 HOXA6
SLITRK5 TRHDE STXBP4 ATP6V0A4 SYT16 NOTCH2 CFAP43 ZNF729 C1QTNF3-AMACR DNAH7 ADH1C BLNK FRMD1 CCDC148 BTNL2 HOXA4 HOXA10 OLFM3 HNF4G UGT2A3 SPAG17 ZNF518A SLC35F4 EML6 IQUB
POU3F3 CHRFAM7A HOXA7 HECW1 CFAP44 TMEM26 ZNF154 CNTN4 MACC1 USP17L2 RP11-834C11.7 SLC16A10 CDH12 HOXC4 KIF27 UGT2B7 TINAG HOXD8 CCDC171 DOC2B SPATA17 CDC14A HLA-L DCC ARHGEF38
ADH6 EFCAB3 OR2A9P FAM135B FHAD1 NOTCH2NLA KCNE3 RP11-646I6.3 SUZ12P1 UGT8 UBE2Q2P2 GNRHR DDN RP1-274L7.4 AQP2 NBPF12 FXYD2 RP11-1023L17.1 RP11-261B23.2 BMS1P17 BHMT CTD-2116N17.1 MCTP2 POLR1HASP ACMSD
SEMA3D IQCH ZNF718 ZNF433 AC005588.2 ZNF19 AC006116.20 PGCKA1 RP11-345P4.6 AC002429.5 PDZK1 KCNJ13 DDC TRPM5 DGCR5 SLC3A1 MYB LINC00680 ROBO2 OR2A7 POU3F4 AC156455.2 ADAMTS16 KLRA1P FAM184B
DNAAF4 TMED11P RP11-815J4.6 ZNF286B LHFPL3 RP11-252A24.2 NBPF3 IDI2 CYP2C9 TAC4 RP11-295P9.13 CASP8AP2 WDR17 NRG4 LRRC37A7P FER1L5 BMS1P2 UBXN8 ADGRG2 RAB40A ZNF717 TPH1 PRR4 NRG3 RHEX
VDAC1P8 IFNK CC2D2B BCORP1 UHRF2P1 AC092835.2 NBPF1 SPEF2 CFAP70 DPYS ZIC1 HOXB7 SHISAL2A SCN1A HOXA2 GTF2IP7 ALG1L2 HAPSTR1 CDYL2 FAM186A TPTEP1 NBPF14 RP11-507M3.1 DET1 ZNF512
IFT70B SUGT1P3 RSPH10B FAT1 TRPV5 BMS1P1 PDXDC2P JRK ADAM20 PLGLB2 RP1-131F15.2 NKAPP1 NUTM2D CCDC13 SIGLEC11 ANOS2P CSNK1G1 CCDC200 LASP1NB NFATC3 PRIM2 ZFAT RP11-551L14.8 RP11-266K4.1 TCTN2
BRI3BP RP11-1277A3.2 IQANK1 XX-CR54.1 CLEC18A PARGP1 MAFA RP11-248C1.3 CFAP47 TIRAP ZNF519 AC007040.11 OR7E126P ALG10 LRRC37BP1 ZNF883 EIF4BP2 ADAM20P1 HMGN2P46 BMS1P4 DYNAP KIF28P GLYAT SMG1P6 SLC71A3P
CLUHP3 RP11-119D9.4 ACKR5 AC009120.3 TPTE2P2 ENO4 TPRG1 ZNF385C PDPK2P MKRN3 ABCB1 NBPF10 TAOK1 SUGT1 ZNF839P1 CD99P1 CEP164P1 CYP4F11 ZNF322 NBEAP3 KRTAP5-11 DEFB109A NUDT3 SPDYE2B CCDC196
